posterior sternopleural bristle
Drosophila melanogaster, FlyBase phenotype annotations (phenotypic class, or the anatomical structure affected)

The most posterior of the sternopleural bristles of the adult mesothoracic preepisternum, located at the same dorso/ventral level as the anterior and middle bristles.

Identifier: FBbt:00004318
Parent terms: is a sternopleural bristle

Genes whose perturbation gives this phenotype (1):
- Ras64B (Ras oncogene at 64B): Ras64B<Val14.hs> (maternal effect) PMID:2838380; Ras64B<Val14> (maternal effect) PMID:2838380
